miRNA transcription
Drosophila melanogaster, Gene Ontology annotations

The cellular synthesis of microRNA (miRNA) transcripts. MicroRNA genes are synthesized as primary (pri) miRNA transcripts and subsequently processed to produce the ~22nt miRNAs that function in gene regulation.

Identifier: GO:0061614
Synonyms: microRNA gene transcription; miRNA gene transcription; pri-miRNA transcription by RNA polymerase II; pri-miRNA transcription from RNA polymerase II promoter; primary miRNA gene transcription
Parent terms: is a DNA-templated transcription; is a miRNA metabolic process
Aspect: biological process
Evidence codes: IDA direct assay

Genes annotated directly (1):
- zld (zelda): involved in, IDA PMID:24764079
